Set: Ribomunyl
Species: Homo sapiens
Database: Harmonizome dataset CTD Gene-Chemical Interactions
Link: http://ctdbase.org/detail.go?type=chem&acc=C034206
Set type: chemical
Association: gene-chemical associations by manual literature curation
Measurement: association by literature curation

Genes (18):
IL13, CSF2, CD40, CD80, CD83, MUC1, CD86, IL10, IL6, IFNG, CR1, TLR2, ITGB2, IL1B, TLR4, IL2, CCR7, TNF
